Organism: Caenorhabditis elegans
Source: WormBase anatomy annotations

Genes expressed here (1):
- pax-3 (Paired box protein 3 homolog): WBPaper00049356

Structure: P1/2L
Postembryonic blast cells for ventral cord motorneurons, ventral hypodermis, vulva, male preanal ganglion; ventral hypodermis in L1
Identifier: WBbt:0004420
Parent terms: is a ventral cord blast cell
